Organism: Bos taurus
Source: Gene Ontology annotations
Aspect: biological process
Evidence codes: IEA electronic annotation

Genes annotated directly (1):
- CD34 (CD34 molecule): involved in, IEA

GO term: metanephric glomerular mesangial cell differentiation
The process in which relatively unspecialized cells acquire specialized structural and/or functional features that characterize the glomerular mesangial cells of the metanephros as it progresses from its formation to the mature state.
Identifier: GO:0072254
Parent terms: is a glomerular mesangial cell differentiation; is a metanephric mesangial cell differentiation; part of metanephric glomerular mesangium development
